PMC6496424 F1
Homo sapiens, Enrichr library PFOCR Pathways 2023

Study: PMC6496424
Set type: genes read from a pathway figure of a published paper
Resource: https://pfocr.wikipathways.org/

Genes (9):
MUC2 IL22 CCR5 IL6 CCL5 IL22B MYD88 NLRP6 IL18
